Organism: Sus scrofa
Source: Gene Ontology annotations
Aspect: biological process
Evidence codes: IBA biological aspect of ancestor; IEA electronic annotation

Genes annotated directly (3):
- HERPUD1 (homocysteine inducible ER protein with ubiquitin like domain 1): involved in, IEA
- EIF2AK3 (eukaryotic translation initiation factor 2 alpha kinase 3): involved in, IEA
- ERP29 (endoplasmic reticulum protein 29): involved in, IBA; IEA

Further genes annotated to more specific terms (11):
- XBP1 (X-box binding protein 1)
- SELENOS (selenoprotein S)
- PTPN1 (protein tyrosine phosphatase non-receptor type 1)
- NCK1 (NCK adaptor protein 1)
- BCL2L1 (BCL2 like 1)
- BOK (BCL2 family apoptosis regulator BOK)
- TMBIM6 (transmembrane BAX inhibitor motif containing 6)
- RNF183 (ring finger protein 183)
- CREB3 (cAMP responsive element binding protein 3)
- LRRK2 (leucine rich repeat kinase 2)
- SYVN1 (synoviolin 1)

GO term: regulation of endoplasmic reticulum stress-induced intrinsic apoptotic signaling pathway
Any process that modulates the frequency, rate or extent of an endoplasmic reticulum stress-induced intrinsic apoptotic signaling pathway.
Identifier: GO:1902235
Synonyms: regulation of apoptosis in response to ER stress; regulation of apoptosis triggered by ER stress; regulation of endoplasmic reticulum stress-induced apoptosis; regulation of ER stress-induced apoptosis; regulation of intrinsic apoptotic signaling pathway in response to endoplasmic reticulum stress; regulation of intrinsic apoptotic signaling pathway induced by endoplasmic reticulum stress
Parent terms: is a regulation of response to endoplasmic reticulum stress; is a regulation of intrinsic apoptotic signaling pathway
Regulates: regulates intrinsic apoptotic signaling pathway in response to endoplasmic reticulum stress
Child terms with annotated genes: negative regulation of endoplasmic reticulum stress-induced intrinsic apoptotic signaling pathway (9); positive regulation of endoplasmic reticulum stress-induced intrinsic apoptotic signaling pathway (3)
